Organism: Homo sapiens
Source: Harmonizome dataset HMDB Metabolites of Enzymes
Set type: metabolite
Association: protein-metabolite associations by manual literature curation
Measurement: association by literature curation

Genes (34):
- LIPG (lipase G, endothelial type)
- P4HB (prolyl 4-hydroxylase subunit beta)
- CPT2 (carnitine palmitoyltransferase 2)
- DGAT2 (diacylglycerol O-acyltransferase 2)
- MGLL (monoglyceride lipase)
- APOB (apolipoprotein B)
- CD36 (CD36 molecule (CD36 blood group))
- MOGAT3 (monoacylglycerol O-acyltransferase 3)
- CPT1A (carnitine palmitoyltransferase 1A)
- PNLIPRP2 (pancreatic lipase related protein 2 (gene/pseudogene))
- SLC27A1 (solute carrier family 27 member 1)
- PLB1 (phospholipase B1)
- PNPLA3 (patatin like domain 3, 1-acylglycerol-3-phosphate O-acyltransferase)
- CPT1B (carnitine palmitoyltransferase 1B)
- LIPF (lipase F, gastric type)
- APOA1 (apolipoprotein A1)
- DGAT1 (diacylglycerol O-acyltransferase 1)
- APOA5 (apolipoprotein A5)
- LIPC (lipase C, hepatic type)
- LPL (lipoprotein lipase)
- MOGAT1 (monoacylglycerol O-acyltransferase 1)
- MTTP (microsomal triglyceride transfer protein)
- APOA4 (apolipoprotein A4)
- CES1 (carboxylesterase 1)
- CEL (carboxyl ester lipase)
- PNPLA4 (patatin like domain 4, phospholipase and triacylglycerol lipase)
- MOGAT2 (monoacylglycerol O-acyltransferase 2)
- PNLIPRP1 (pancreatic lipase related protein 1)
- LIPA (lipase A, lysosomal acid type)
- LIPE (lipase E, hormone sensitive type)
- APOE (apolipoprotein E)
- APOC3 (apolipoprotein C3)
- CETP (cholesteryl ester transfer protein)
- PNLIP (pancreatic lipase)

Gene list: TG(22:1(13Z)/15:0/20:2n6)
Link: http://www.hmdb.ca/metabolites/HMDB51429
